Organism: Homo sapiens
Source: Harmonizome dataset Pathway Commons Protein-Protein Interactions
Set type: interacting protein
Association: protein-protein associations from low-throughput or high-throughput protein-protein interaction data
Measurement: association by data aggregation

Genes (1056):
STAT6, MAP2K3, BLOC1S6, PAFAH1B2, H2AZ2, NEK6, SH3BP1, H2BC12L, TTC19, EGFR, RAB20, SYT4, COMMD3, KIF11, ARPC3, AP1M2, SNX13, PRMT5, MRPS34, LAMP2, RPL12, BET1, AP2B1, KIF1A, AFDN,
COPE, MYO7B, NDUFV2, AP2M1, TAP2, HSPG2, RTCB, NUCLEOLIN, NEK9, ADAM10, PIK3R1, COPB2, SIPA1, MYOF, EIF5B, SLC25A1, EHD1, PPP4R3A, ARHGEF26, RUFY1, EPB41L2, GPRC5A, ANXA2, RBM12, NDUFS3,
UNC93B1, MRPL13, EFTUD2, PSAP, VTI1A, CHEK1, RSF1, PLEKHF2, VAMP2, LSM12, NUP210, PAICS, MCM3, PSMB1, SLC25A33, CYBRD1, USP15, SMC4, TUBB6, NDUFB9, VAV2, RAC1, KIFC1, DHX15, EIF2B4,
NAGLU, NAPG, ATP5F1B, CSNK1D, ST13, SEC24C, HGS, PITPNA, NUP155, SRSF9, POLR1C, CAP1, RAB18, PPP2R1B, SCAMP1, TELO2, FSCN1, TSC1, GMPS, TPX2, FGD4, MRPS28, GOLPH3, RHOF, VAMP1,
NUP50, TRAP1, GOLGA7, PHLDA3, GALC, GOPC, RAB5A, SLC30A9, MAPRE1, USE1, DOCK6, USO1, RAB25, MPP1, ILKAP, NF2, MARK2, ANXA11, RIN1, PSMB2, ITGA5, DIAPH1, PPP1R7, PRPS2, XPO1,
CHRM4, SMC2, XRCC6, ARFGEF1, GLRX3, PHB2, STAT5A, ERGIC3, COG3, ERBIN, TRRAP, KIF4A, PDS5A, COPB1, HDAC1, PLEKHA5, KNTC1, IPO4, SNX3, HLA-B, TBC1D4, AP3M1, RPL10A, STX5, C1QBP,
DIMT1, TNK1, YWHAQ, ECPAS, SNX7, MDN1, SYK, EXOC7, EXOC4, EPHA2, RPS15, SEPTIN10, ZYX, SEPTIN8, UBL4A, SMAD2, SDF4, ROCK1, FLNB, PCNA, PPT1, EEF1B2, SCAMP3, DYNC1LI1, PITPNM1,
LRRC59, BLOC1S5, PRDX3, NUP205, APPL2, CNPY3, SSBP1, TRIM28, PCTP, SEC22B, RCC2, BCAP29, GAA, PRKCG, MAPK13, DCTN3, PFKL, SLC3A2, HTT, ANXA7, DYNLL1, TXLNG, MCM6, SMAP2, VPS25,
ECSIT, GOSR1, CPNE1, NCSTN, WDFY1, ITPK1, PDCD5, NUDC, TXLNB, FGD3, ERLIN2, STAM, PPP2CA, LANCL1, DGKK, SNX15, NRF1, WASHC2A, BNIP1, RPS10, TBC1D1, RIC8A, SLC25A10, DNM1L, MAPKAPK3,
SNAPIN, CCND1, SCFD1, RB1, TPM3, ERBB3, HNRNPH2, SET, VPS35, CNN2, ARHGAP17, RAB3GAP1, ILK, LDHA, USP8, PRDX6, BZW2, GNB1, DLG1, LGALS1, TSG101, FERMT3, USH1C, PRKAG1, DST,
PLEKHA1, SH2D3A, AP3B1, GNAI2, PSMD13, EPN1, ANXA6, DAB2, JUP, CASK, NAAA, AP1G1, CHD3, STARD7, RHOT1, PPP1CB, HMGB1, ACSF2, SKP1, VPS18, NOP58, QARS, NDUFA9, RPS24, STAT1,
SNAP25, PGK1, OLA1, YES1, EXOC3, DNM2, CCT5, ACAP2, RPA1, DTNBP1, PTPN1, SCP2, SNX12, ITGAV, STK39, RPL36, RPS6KA4, VPS33B, PDS5B, RPS7, ATP5F1A, RPL4, DNMBP, LMO7, SEC31A,
HMGA1, PPP1CA, CCDC50, NDUFA2, CLCN7, EIF4H, PRKDC, EXOC2, EIF5, GOLT1B, GNAS, AQP3, KIDINS220, KPNB1, TNFAIP8, FEN1, RPL21, SEPTIN5, ARL1, VPS16, OSBP, MAP1S, CELF2, PITPNB, CDK11A,
PSMB5, VPS28, STAT5B, TFRC, RINT1, ESYT1, BAZ1B, PKM, DIDO1, SMAD4, ARHGAP18, CALM1, PLEK2, FUS, ATP6V1D, MVB12A, VAMP3, SEPTIN14, ABCC1, CHMP1B, EXPH5, OXSR1, SF3B1, MACF1, CHMP6,
TLN1, ZW10, RMND1, UBC, TRAPPC3, SNU13, CADPS2, LRP10, PLEKHA2, VAPA, CPLX1, PLEKHA7, WLS, RPL31, CALR, SRP14, RAB19, RABAC1, USP9X, PDLIM5, STXBP6, GTPBP1, CORO1C, G6PD, PRKCD,
RAB33B, RTRAF, SUB1, MRTO4, PDCD10, RAPGEF4, PRKCB, ANKFY1, PTK2B, RACK1, SMC1A, GSTK1, NSF, RTN3, AARS1, CFL1, ACOT11, MAPK3, PRPF4, ARCN1, PTPN6, AIDA, STX12, SFT2D3, CAB39,
VAMP8, EPHB2, AP1S1, CDC42SE2, ATP5F1C, ARL6IP1, SMC3, TK1, RSU1, VPS26A, WASHC5, AP3S1, ACOT13, STK38, KRT2, DCTN2, YWHAE, MYH9, SNX1, SCAMP2, PSMA5, MAP4, SEC61B, SYT7, VTI1B,
ATP6V1A, DOCK5, RPS26, HOOK1, ERLIN1, YWHAZ, RHOA, PPP1R9B, SNRPB, CDIPT, RAB11A, ATP6V0D1, TPR, DYNLRB1, NACA, MVP, MRPS23, PSMG1, PPP2R1A, RPL27A, TAOK1, ARL2, PELP1, RPL15, DUSP3,
SEPTIN7, ATR, MAP2K2, STARD10, RBX1, SFT2D2, STON2, HLA-C, TP53BP2, GADD45GIP1, PDCD6IP, RIMS1, STXBP3, VPS37B, IPO5, CLTC, SACM1L, SCYL1, PPID, SNRPA, HADHA, NRAS, PRKAA1, CLASP2, ABI1,
VRK1, RASL11A, JAK1, STIP1, YWHAB, YTHDF2, PHB1, IPCEF1, NAA15, SNX27, PDZD8, RAB1A, GNAQ, PGAM5, RHOT2, SEL1L, SNTB2, SEC23A, RPL7, SCRIB, VAPB, PCYOX1, TEC, KANK2, CPSF7,
FERMT1, MYL4, BAG6, CHMP2A, PSMD11, VTA1, SNPH, PLS1, ANXA3, VPS29, XRCC5, VPS33A, SCARB2, NCBP1, BAG2, BIN1, OSBPL3, GBA1, SEC61A1, DYNC1LI2, ELMO3, CTSA, GRB2, ERGIC1, AHNAK,
RANBP1, SRSF3, TJP2, RPL35, ARL8B, CPNE3, IQGAP1, TM9SF1, GNA11, IMPDH2, TAOK3, HMGB2, CPSF6, DDX6, FRMPD3, DHX30, MYO6, RAP1B, RAB35, RABL6, NKIRAS2, AKT1S1, TFAM, HAX1, ARL5A,
HAUS3, RAB23, EPB41, WDFY3, DNAJB1, CSNK1A1, ANXA1, U2AF1, PIN1, KRT5, CCT2, EIF2B2, CBX3, SYT1, NF1, ACTBL2, ATP6V1B2, IQGAP2, ATP6V1E1, PACSIN2, EIF2B3, ARL15, SNX6, SNAP29, HNRNPDL,
ACTB, ACLY, ARL8A, VAMP7, IGF2BP3, ANXA5, AP2A2, SWAP70, PDAP1, VPS39, URGCP, GNAI3, TBC1D15, STX8, SNX14, FLOT2, ABR, CTNND1, KRT18, BROX, SYNE2, ACACA, BAIAP2, FNBP1L, CHMP1A,
PSMG2, PSEN1, PLIN3, EHD4, PSMC6, UBE2M, WASL, TLN2, YKT6, RABL3, MYL6, NEU1, PUF60, RPL14, ARHGEF2, CLIC5, SEC61G, SELENBP1, PKN2, ARHGAP1, EPB41L5, STOM, ARFRP1, TRAPPC5, STX17,
LYN, CHP1, RAB43, CHRM2, ARAP1, XPOT, NECAP2, DOCK1, ATG3, CAND1, ADRM1, GSTO1, OSBPL8, RAB7A, PLEKHG3, SGK3, TUBGCP2, RPS23, RAB10, UCHL3, PMF1, GLUD1, HAUS1, CDH1, CCT4,
TBC1D17, ENO1, PTGES3, PIK3R4, NEDD1, EEF2, FAU, PRKAR2A, TBC1D9B, EIF2S3, ZFPL1, RALB, VPS11, STX18, RPL13A, RAB13, RAB6A, STARD5, BMP2K, CLPB, NAPA, BLOC1S1, TXLNA, CDK4, UHRF1,
ATP6V0C, PDCD6, DDX18, SNF8, PLA2G4B, ACTN4, PSMA2, AGK, APOBEC3C, SCFD2, RAP2B, ITGB1, NCAPG, SYNCRIP, ALDH1B1, SNX4, SEC23B, SF3A3, COG4, QKI, HSPA5, PRKCA, FN1, VPS4B, HSPA1B,
SNX17, MOB1B, WASH2P, ALDOA, STX7, PA2G4, STX16, GTPBP4, STX6, STAT3, RRAS2, XPO7, SNX9, TARS1, H2AC1, DYNC1H1, GLYR1, PRKAB1, PLEKHH1, CLIC2, ITSN2, EIF3B, EPS8, ASAH1, SNRNP70,
RIF1, STXBP1, ATP6V1H, LAMP1, RPL24, GM2A, RANGAP1, FLOT1, ANP32B, ESYT2, EIF2D, RAB8A, SIGMAR1, RPS6KA1, TBC1D10B, IRF9, RAP1GDS1, ANAPC7, HOOK2, TTC9C, EMG1, PDCD4, GART, ZFYVE1, RALY,
RUVBL2, GNAI1, VIPAS39, SEPTIN9, BLOC1S4, CDC42, PRPF19, ZWINT, RANBP17, RAB11B, VPS52, VAC14, TKT, RAB5C, SUPT5H, MAPK8, EXOC6, AIMP2, CLTA, PPM1A, AP3D1, RAB9A, NARS1, PTP4A1, CLN5,
SRSF1, EPS15, TAGLN2, DLD, MAPKAPK2, VPS36, RPL8, WASHC4, STAMBPL1, MAPK7, SEPTIN11, GRTP1, CDC23, VAMP4, SCAMP4, RPN1, CHMP5, ZWILCH, CTNNA1, RPL23A, RAB21, RPL5, SCAMP5, UBE2N, PHLDA2,
STXBP2, CENPV, RPS25, BCAP31, RAE1, EXOC1, NHP2, CDC5L, IQGAP3, RCC1, NAT10, RNH1, ATP6V1C2, COMT, LGR5, H1-5, EIF3F, PTPN9, STOML2, ITGA4, PDIA6, CAPZB, RACGAP1, LEMD3, GBF1,
MCM2, CDK5, CLTB, ANKRD11, ARF1, ABCF1, MAPK14, KIF2A, XPO4, USP39, MRPS6, CSNK2A2, SPC25, LLGL1, SAR1A, MAPK8IP3, RHEB, REPS1, ARF4, KIF20B, GOLPH3L, SHD, CHD4, LGMN, STX3,
ARAF, PIK3C2B, GIGYF2, SNX8, ULK3, FDFT1, NDUFA5, MOSPD2, DDX1, ATG7, RPS6KA5, PPM1B, MAPK1, SH3GL2, NIBAN2, CACYBP, TUBB4B, KIF5B, GOLIM4, LAMTOR3, TTLL12, PLA2G4A, EXOC5, CDC42BPG, ATP6V1G1,
GSK3B, UBE2L3, ANXA9, ALYREF, KPNA2, RAP1A, MSN, STXBP5, LDHB, LCP1, YWHAH, EIF2B1, RPL6, EIF2B5, PSMA6, CUX1, KRT1, LRCH4, CKAP5, PPP2R2A, SRI, KLC2, RPA2, TGM2, PLEC,
RPS6KA3, RPLP2, CIB1, EIF3K, RBBP4, SNRPD3, HNRNPK, KRT10, ELAVL1, PFKP, SSB, KHDRBS1, COPG1, SPTBN1, FLNA, ARHGEF1, PRAF2, RAB2A, VCL, PRMT1, SF1, AKR1C1, ARF6, ARHGAP8, PTK2,
EXOC8, SEPTIN2, CANX, LSG1, LRBA, HIP1R, SPECC1L, IDI1, SNX5, EPS8L2, PPP5C, GOSR2, IST1, HCFC1, ATP6V1C1, TTI1, CDK1, RPS16, TGFBRAP1, OSBPL11, DYNC1I2, RAB14, AP2A1, PICK1, IGF2R,
PICALM, ATM, FLII, DOP1B, RAB17, RAB1B, CAPZA1, H2BC11, MON2, KRT31, LASP1, CNOT1, WASF2, RPL28, YIF1A, ARPC4, BLOC1S2, GDI2, PI4KA, ANXA4, RABL2A, MYH10, YWHAG, TJP1, VASP,
SHB, SND1, ATG5, GRIPAP1, VPS45, COG5, RABEP1, ARHGEF10L, LIN7C, STXBP4, DDX47, VPS4A, SLC2A4, HIP1, EIF4A1, TRAPPC4, ARAP3, CISD2, FARSB, SH3GLB2, OSBPL10, KLC4, MTOR, SH3GLB1, KLC1,
MDH2, DGKQ, MAP2K4, POLR2C, GAPVD1, CDC42BPB, BCCIP, SNAP23, GALE, RAB3GAP2, EPS8L3, TMED1, ERGIC2, FIG4, CSNK2B, ILF3, GAR1, SMCHD1, TOM1, SNRPE, KARS1, COPZ1, YBX1, TAP1, VPS51,
RALA, RAB5B, RAN, RRAS, CORO1B, NSMCE3, CSNK2A1, CTNNB1, TRIM24, ARFGEF2, RPL29, SYNJ2BP, PHGDH, CLNS1A, RAB4A, STAG1, RHOG, PSMB3, HNRNPF, SNX2, PDHB, NRBP1, MYL12B, ASPSCR1, TMED10,
MAD2L1, STEAP3, ACTR3, NPM1, ARHGAP35, BAZ1A

Gene list: STX4
syntaxin 4.  (NCBI Entrez Gene Database, 6810)
Link: http://www.ncbi.nlm.nih.gov/gene/6810
